dihydropyrimidinase activity
Drosophila melanogaster, Gene Ontology annotations

Catalysis of the reaction: 5,6-dihydrouracil + H2O = 3-ureidopropionate.

Identifier: GO:0004157
Parent terms: is a hydrolase activity, acting on carbon-nitrogen (but not peptide) bonds, in cyclic amides
Aspect: molecular function
Evidence codes: IBA biological aspect of ancestor; IDA direct assay; IEA electronic annotation

Genes annotated directly (1):
- CRMP (Collapsin Response Mediator Protein): enables, IDA PMID:22649077; IEA; IBA
